Organism: Homo sapiens
Source: Probes & Drugs

Targets (4):
- CYP2C19 (cytochrome P450 family 2 subfamily C member 19): biochemical pActivity 5.05
- CYP1A2 (cytochrome P450 family 1 subfamily A member 2): biochemical pActivity 5.4
- CYP2C9 (cytochrome P450 family 2 subfamily C member 9): biochemical pActivity 5.05
- CYP3A4 (cytochrome P450 family 3 subfamily A member 4): biochemical pActivity 5.5

Compound: WAY-347187
